Compound: LORAZEPAM
Species: Homo sapiens
Database: DGIdb

Targets (25):
- UGT2B7 (UDP glucuronosyltransferase family 2 member B7): PharmGKB
- GABRB1 (gamma-aminobutyric acid type A receptor subunit beta1): positive modulator; ChEMBL, TEND, TdgClinicalTrial
- GABRD (gamma-aminobutyric acid type A receptor subunit delta): positive modulator; ChEMBL, TEND, TdgClinicalTrial
- GABRQ (gamma-aminobutyric acid type A receptor subunit theta): positive modulator; ChEMBL, TEND, TdgClinicalTrial
- GABRA4 (gamma-aminobutyric acid type A receptor subunit alpha4): positive modulator; ChEMBL, TEND, TdgClinicalTrial
- GABRA1 (gamma-aminobutyric acid type A receptor subunit alpha1): positive modulator; ChEMBL, TEND, TdgClinicalTrial
- GABRE (gamma-aminobutyric acid type A receptor subunit epsilon): positive modulator; ChEMBL, TEND, TdgClinicalTrial
- GABRB2 (gamma-aminobutyric acid type A receptor subunit beta2): positive modulator; ChEMBL, TEND, TdgClinicalTrial
- GABRG3 (gamma-aminobutyric acid type A receptor subunit gamma3): positive modulator; ChEMBL, TEND, TdgClinicalTrial
- TSPO (translocator protein): TEND, TTD, TdgClinicalTrial
- GABRP (gamma-aminobutyric acid type A receptor subunit pi): positive modulator; ChEMBL, TEND, TdgClinicalTrial
- GABRG2 (gamma-aminobutyric acid type A receptor subunit gamma2): positive modulator; ChEMBL, TEND, TdgClinicalTrial
- GABRA2 (gamma-aminobutyric acid type A receptor subunit alpha2): positive modulator; ChEMBL, TEND, TdgClinicalTrial
- GPR68 (G protein-coupled receptor 68): modulator; GuideToPharmacology
- GABRA5 (gamma-aminobutyric acid type A receptor subunit alpha5): positive modulator; ChEMBL, TEND, TdgClinicalTrial
- GABRR3 (gamma-aminobutyric acid type A receptor subunit rho3): TEND, TdgClinicalTrial
- GABRA3 (gamma-aminobutyric acid type A receptor subunit alpha3): positive modulator; ChEMBL, TEND, TdgClinicalTrial
- GABRG1 (gamma-aminobutyric acid type A receptor subunit gamma1): positive modulator; ChEMBL, TEND, TdgClinicalTrial
- SLCO1B1 (solute carrier organic anion transporter family member 1B1): PharmGKB
- GABRR1 (gamma-aminobutyric acid type A receptor subunit rho1): TEND, TdgClinicalTrial
- UGT2B15 (UDP glucuronosyltransferase family 2 member B15): PharmGKB
- GABRA6 (gamma-aminobutyric acid type A receptor subunit alpha6): positive modulator; ChEMBL, TEND, TdgClinicalTrial
- GABRB3 (gamma-aminobutyric acid type A receptor subunit beta3): positive modulator; ChEMBL, TEND, TdgClinicalTrial
- APOE (apolipoprotein E): NCI
- GABRR2 (gamma-aminobutyric acid type A receptor subunit rho2): TEND, TdgClinicalTrial
